GO term: tRNA export from nucleus
Species: Xenopus tropicalis
Database: Gene Ontology annotations
Description: The directed movement of tRNA from the nucleus to the cytoplasm.
Identifier: GO:0006409
Synonyms: tRNA export from cell nucleus; tRNA export out of nucleus; tRNA transport from nucleus to cytoplasm; tRNA-nucleus export
Parent terms: is a RNA export from nucleus; is a tRNA transport
Child terms with annotated genes: tRNA re-export from nucleus (1)
Aspect: biological process
Evidence codes: IBA biological aspect of ancestor; IEA electronic annotation

Genes annotated directly (2):
- xpot (exportin, tRNA): acts upstream of or within, IEA
- nol6 (nucleolar protein 6): involved in, IBA
